Natalus stramineus: curated Gene Ontology annotations
Source: UniProt-GOA
Evidence codes: ISS sequence or structural similarity

mitochondrial electron transport, NADH to ubiquinone (biological process, GO:0006120)
- MT-ND2 (NADH-ubiquinone oxidoreductase chain 2): involved in, ISS

mitochondrial respiratory chain complex I assembly (biological process, GO:0032981)
- MT-ND2: involved in, ISS

mitochondrial inner membrane (cellular component, GO:0005743)
- MT-ND2: located in, ISS
- MT-CYB (Cytochrome b): located in, ISS

NADH dehydrogenase (ubiquinone) activity (molecular function, GO:0008137)
- MT-ND2: enables, ISS
